Disease: proteasome-associated autoinflammatory syndrome 5
Species: Homo sapiens
Database: GenCC gene-disease validity submissions
Identifier: MONDO:0030924

Genes (1):
- PSMB10 (proteasome 20S subunit beta 10): limited (autosomal recessive, Ambry Genetics); limited (unknown, Labcorp Genetics (formerly Invitae)) PMID:29947763 PMID:31783057; strong (autosomal recessive, PanelApp Australia) PMID:31783057 PMID:37600812
